# primary lysosome

Organism: Homo sapiens
Source: Harmonizome dataset COMPARTMENTS Text-mining Protein Localization Evidence Scores
Set type: cellular component
Association: protein-cellular component associations from automated text-mining of biomedical literature
Measurement: association by text-mining

A lysosome before it has fused with a vesicle or vacuole. (Gene Ontology, GO_0005766)

Genes (95):
MPO, CTSG, LTF, PRTN3, ELANE, BPI, GUSB, ACP3, AZU1, LYZ, CEBPE, CEACAM8, ITGAM, CLC, DEFA3, CD63, KLK8, C5AR1, ALPG, ALPL, ALPP, DECR1, PNN, CSF2, IRF2BP1,
LMX1B, DEFA4, CLEC3B, EPX, LAMP2, ANXA11, HCK, CTRL, CSF3R, CR1, SRGN, CTSD, FTL, FTH1, STX3, CD177, LBP, FCGR3A, SERPINB1, RAB27B, CD34, SERPINA1, IL5, ALOX5AP, CAMP,
SLPI, CSF3, IL11, IRX2-DT, CEACAM6, ARSH, DNASE2, STX4, HEXD, FGR, CELA1, MALL, VAMP8, ENTPD5, STXBP2, RAC2, NCF2, CXCR1, TCN1, RBP3, ANXA1, SNAP23, MMP9, LAMP1, CFD,
PHB2, TNF, FPR1, CTSC, SUPT20H, GZMB, CD69, CYLD, ACP2, HLA-A, STX2, TG, ALB, FCGR2A, IL3, CAT, SLC20A2, SELP, AP3B1, CXCL8
